Organism: Homo sapiens
Source: miEAA, NPInter precursor

microRNAs (2):
hsa-mir-6838, hsa-mir-107

microRNA set: GBF1
